GO term: amylo-alpha-1,6-glucosidase activity
Species: Homo sapiens
Database: Gene Ontology annotations
Description: Catalysis of the hydrolysis of (1->6)-alpha-D-glucosidic branch linkages in glycogen phosphorylase limit dextrin. Limit dextrin is the highly branched core that remains after exhaustive treatment of glycogen with glycogen phosphorylase. It is formed because these enzymes cannot hydrolyze the (1->6) glycosidic linkages present.
Identifier: GO:0004135
Synonyms: amylo-1,6-glucosidase activity
Parent terms: is a alpha-glucosidase activity
Aspect: molecular function
Evidence codes: EXP inferred from experiment; IBA biological aspect of ancestor; IEA electronic annotation

Genes annotated directly (1):
- AGL (amylo-alpha-1,6-glucosidase and 4-alpha-glucanotransferase): enables, EXP PMID:2961257; IEA; IBA
